# oxytocin receptor binding (GO:0031855)

Organism: Mus musculus
Source: miEAA, GO Annotations indirect mature

microRNAs (1):
- mmu-miR-24-3p
